Organism: Caenorhabditis elegans
Source: WormEnrichr library GO Biological Process GeneRIF
Set type: genes linked to the term through PubMed papers that mention both

Genes (71):
puf-8, uaf-1, daz-1, rsd-3, cdk-2, daf-18, vpr-1, lin-14, sygl-1, ced-13, ubr-5, cye-1, sma-9, daf-16, teg-1, gsk-3, cdk-8, tbx-37, lin-39, cep-1, let-526, let-60, lin-11, madd-2, lin-3,
kri-1, lst-1, tsp-12, hecd-1, kin-10, fem-1, mab-5, sao-1, gld-1, lin-2, let-765, tbx-38, tsp-14, vav-1, daf-2, cdt-2, hlh-6, spr-1, mir-61, lin-12, lin-35, rsks-1, glp-1, mbk-1, sup-17,
lag-1, F55H12.3, cwn-1, mom-2, apx-1, bec-1, ref-1, lin-1, osm-11, prp-17, dpl-1, bre-5, sel-10, ceh-20, let-23, unc-40, sur-2, ego-1, tra-1, egl-1, fem-3

Gene set: Notch signaling pathway (GO:0007219)
